GO term: pyridoxamine phosphate oxidase activity
Species: Arabidopsis thaliana
Database: Gene Ontology annotations
Description: Catalysis of the reaction: pyridoxamine 5'-phosphate + H2O + O2 = pyridoxal 5'-phosphate + NH4+ + H2O2. This activity can also oxidize pyridoxine 5'-phosphate to pyridoxal 5'-phosphate + H2O2.
Identifier: GO:0004733
Parent terms: is a oxidoreductase activity, acting on the CH-NH2 group of donors, oxygen as acceptor
Aspect: molecular function
Evidence codes: EXP inferred from experiment; IBA biological aspect of ancestor; IDA direct assay; IEA electronic annotation

Genes annotated directly (2):
- AT2G46580 (Pyridoxamine 5'-phosphate oxidase family protein): enables, IDA; IEA; IBA
- PPOX: enables, IDA PMID:17224143; EXP PMID:17873088; IDA PMID:24599492; IEA; 1 more
